Positive Regulation of Intrinsic Apoptotic Signaling Pathway (GO:2001244)
Homo sapiens, Enrichr library GO Biological Process 2026

Set type: genes annotated to a Gene Ontology biological process
Resource: http://www.geneontology.org/

Genes (41):
BAX BBC3 BCAP31 BCL2L11 BCLAF1 BECN1 BID BOK CAV1 CLU DDIT3 EIF5A FBH1 FIS1 GSDME LCK MSX1 MYC NACC2 NCK1 NCK2 NHERF1 NKX3-1 NUPR1 PDCD5
PMAIP1 RNF183 RPS3 RPS7 S100A8 S100A9 SEPTIN4 SFPQ SIAH1 SOD1 STYXL1 TAF6 TP53 TP53BP1 UBB VNN1
